Disease: autosomal dominant isolated macrothrombocytopenia 2
Species: Homo sapiens
Database: Rat Genome Database disease ontology annotations
Description: A thrombocytopenia that is characterized by the finding of low platelet numbers and abnormally large platelets with irregular shapes that has material basis in heterozygous mutation in the TUBA8 gene on chromosome 22q11.
Identifier: DOID:0060995
Synonyms: Isolated Macrothrombocytopenia 2, Autosomal Dominant; MACTHC2; TUBA8-RELATED CONDITION
Parent terms: is a autosomal dominant disease; is a Isolated Macrothrombocytopenia
Evidence codes: IAGP association of genotype and phenotype

Genes annotated directly (1):
- TUBA8 (tubulin alpha 8): IAGP from ClinVar; IAGP from OMIM; IAGP from ClinVar PMID:18414213; 2 more
